# Preadipocyte, White adipose tissue

Organism: Mus musculus
Source: CellMarker 2.0
Tissue: White adipose tissue
Condition: normal

Marker genes (1):
- Cd38 (CD38 antigen): experiment (PMID 28611394)

Cell Ontology: CL:0002334
Papers: Identification of the ectoenzyme CD38 as a marker of committed preadipocytes. International journal of obesity (2005) 2017 (PMID 28611394)
